MAPK11 (mitogen-activated protein kinase 11)
Homo sapiens, KEA3, HIPPIE library

Content: binding partners from HIPPIE

Interacting proteins (44):
- PPM1G (protein phosphatase, Mg2+/Mn2+ dependent 1G)
- APP (amyloid beta precursor protein)
- CCND1 (cyclin D1)
- POLR3D (RNA polymerase III subunit D)
- PTPRR (protein tyrosine phosphatase receptor type R)
- OBSL1 (obscurin like cytoskeletal adaptor 1)
- ELK4 (ETS transcription factor ELK4)
- SP1 (Sp1 transcription factor)
- MAPK3 (mitogen-activated protein kinase 3)
- TAB1 (TGF-beta activated kinase 1 (MAP3K7) binding protein 1)
- PTPN7 (protein tyrosine phosphatase non-receptor type 7)
- MKNK1 (MAPK interacting serine/threonine kinase 1)
- SH2D1A (SH2 domain containing 1A)
- BCL2 (BCL2 apoptosis regulator)
- JUN (Jun proto-oncogene, AP-1 transcription factor subunit)
- ARHGAP12 (Rho GTPase activating protein 12)
- DUSP10 (dual specificity phosphatase 10)
- ELK1 (ETS transcription factor ELK1)
- MAPK1 (mitogen-activated protein kinase 1)
- DUS2 (dihydrouridine synthase 2)
- HDAC3 (histone deacetylase 3)
- ZNHIT1 (zinc finger HIT-type containing 1)
- DUSP9 (dual specificity phosphatase 9)
- SOCS3 (suppressor of cytokine signaling 3)
- ESR2 (estrogen receptor 2)
- NOXA1 (NADPH oxidase activator 1)
- KRT1 (keratin 1)
- ATF2 (activating transcription factor 2)
- MYB (MYB proto-oncogene, transcription factor)
- CCDC8 (coiled-coil domain containing 8 subunit of 3M complex)
- HDAC1 (histone deacetylase 1)
- BAG3 (BAG cochaperone 3)
- EEF2K (eukaryotic elongation factor 2 kinase)
- MAPT (microtubule associated protein tau)
- TP53 (tumor protein p53)
- CUL7 (cullin 7)
- CPNE6 (copine 6)
- MBP (myelin basic protein)
- PML (PML nuclear body scaffold)
- MAPKAPK5 (MAPK activated protein kinase 5)
- MAPK11 (mitogen-activated protein kinase 11)
- PKN1 (protein kinase N1)
- HTRA2 (HtrA serine peptidase 2)
- MAPK14 (mitogen-activated protein kinase 14)
